BCL2A1 (Homo sapiens): relations recorded in curated interaction databases

BCL2A1 interacts with APP (BioGRID) [PMID 21832049]; BAD (BIND/BioGRID) [PMID 11483855, 15694340]; BAK1 (IntAct/BioGRID) [PMID 25416956, 32296183]; BAX (BioGRID/HPRD) [PMID 10753914]; BBC3 (BIND/IntAct/BioGRID/HPRD) [PMID 15694340, 16697956]; BCL2L11 (IntAct/BioGRID/HPRD) [PMID 9731710, 16697956, 32296183]; BID (BIND/IntAct/BioGRID/HPRD) [PMID 11929871, 15694340, 16697956]; BIK (BIND/IntAct/BioGRID/HPRD) [PMID 10381646, 15694340, 25416956, 31515488, 32296183]; BMF (BioGRID) [PMID 15694340]; BOK (BioGRID/HPRD) [PMID 9356461]; CAPN1 (BIND) [PMID 16094403]; CT45A1 (IntAct/BioGRID) [PMID 32296183]; DISC1 (BIND) [PMID 14623284]; FAM9B (IntAct/BioGRID) [PMID 25416956]; GRB14 (BIND) [PMID 14623284]; GRB2 (HPRD) [PMID 9670936]; GSK3B (BioGRID) [PMID 30042493]; HAT1 (BioGRID) [PMID 22615379]; HRK (BIND/BioGRID/HPRD) [PMID 15694340]; NHERF1 (IntAct/BioGRID) [PMID 27107012]; NR4A1 (IntAct/BioGRID/HPRD) [PMID 18835031]; PMAIP1 (BIND/BioGRID/HPRD) [PMID 15694340]; RTL10 (IntAct) [PMID 23055042]; TRIM17 (BioGRID) [PMID 30042493]; TRIM28 (BioGRID) [PMID 30042493].
BCL2A1 interacts with UBQLN4 (BioGRID) [PMID 34245648].